Organism: Xenopus tropicalis
Source: Alliance of Genome Resources disease annotations
Evidence codes: IEA electronic annotation

Associated genes (1):
- yy1 (YY1 transcription factor): implicated via orthology, IEA based on YY1 (Hsa)

Disease: Gabriele-de Vries syndrome
An autosomal dominant intellectual developmental disorder characterized by delayed psychomotor development, variable cognitive impairment, often with behavioral problems, feeding problems, some movement abnormalities, and dysmorphic facial features that has material basis in heterozygous mutation in the YY1 gene on chromosome 14q32.
Identifier: DOID:0070802
Synonyms: GADEVS; YY1-RELATED CONDITION
Parent terms: is a autosomal dominant intellectual developmental disorder; is a syndrome
